microRNA set: regulation of nucleotide-binding oligomerization domain containing signaling pathway
Species: Homo sapiens
Database: miEAA, miRPathDB GO Biological process mature

microRNAs (12):
hsa-miR-125b-5p, hsa-miR-146a-5p, hsa-miR-146b-5p, hsa-miR-181a-5p, hsa-miR-183-5p, hsa-miR-200b-3p, hsa-miR-200c-3p, hsa-miR-23a-3p, hsa-miR-33a-5p, hsa-miR-34a-5p, hsa-miR-429, hsa-miR-505-3p
